Compound: WAY-645789
Species: Homo sapiens
Database: Probes & Drugs

Targets (10):
- FFP: biochemical pActivity 4.45
- LEF: biochemical pActivity 5.3
- AMPC: biochemical pActivity 6.15
- NPC1 (NPC intracellular cholesterol transporter 1): biochemical pActivity 5.25
- MAPT (microtubule associated protein tau): biochemical pActivity 4.47
- ALDH1A1 (aldehyde dehydrogenase 1 family member A1): biochemical pActivity 4.35
- PTPN11 (protein tyrosine phosphatase non-receptor type 11): biochemical pActivity 5.65
- FTL (ferritin light chain): biochemical pActivity 4.4
- HSD17B10 (hydroxysteroid 17-beta dehydrogenase 10): biochemical pActivity 4.5
- GFER (growth factor, augmenter of liver regeneration): biochemical pActivity 6.13
